Organism: Sus scrofa
Source: Gene Ontology annotations
Aspect: biological process
Evidence codes: IBA biological aspect of ancestor; IEA electronic annotation

Genes annotated directly (2):
- LIMD1 (LIM domain containing 1): involved in, IBA; IEA
- WTIP (WT1 interacting protein): involved in, IBA; IEA

Genes annotated directly: involved in, IEA (4):
- EIF4G1 (eukaryotic translation initiation factor 4 gamma 1)
- AGO2 (argonaute RISC catalytic component 2)
- TRIM71 (tripartite motif containing 71)
- TNRC6A (trinucleotide repeat containing adaptor 6A)

GO term: miRNA-mediated gene silencing by inhibition of translation
An RNA interference pathway in which microRNAs (miRNAs) block the translation of target mRNAs into proteins. Once incorporated into a RNA-induced silencing complex (RISC), a miRNA will typically mediate repression of translation if the miRNA imperfectly base-pairs with the 3' untranslated regions of target mRNAs.
Identifier: GO:0035278
Synonyms: down regulation of translation involved in gene silencing by miRNA; down-regulation of translation involved in gene silencing by miRNA; downregulation of translation involved in gene silencing by miRNA; gene silencing by miRNA, negative regulation of translation; miRNA mediated inhibition of translation; negative regulation of translation involved in gene silencing by microRNA
Parent terms: is a negative regulation of translation; is a miRNA-mediated post-transcriptional gene silencing
